Organism: Mus musculus
Source: Enrichr library CellMarker 2024
Set type: marker genes of a cell type
Resource: http://bio-bigdata.hrbmu.edu.cn/CellMarker/

Genes (11):
Atp1b1, Clu, Gsta4, Klf5, Krt19, Krt8, Ppp1r1b, Psca, S100a11, Tspan8, Wfdc2

Gene list: Luminal Progenitor Cell Prostate Mouse
